Organism: Xenopus tropicalis
Source: Gene Ontology annotations
Aspect: biological process
Evidence codes: IBA biological aspect of ancestor

Genes annotated directly: involved in, IBA (8):
cobl, lcp1, LOC100485551, mtrr, pls1, pls3, spire1, spire2

GO term: actin filament network formation
The assembly of a network of actin filaments; actin filaments on different axes and with differing orientations are crosslinked together to form a mesh of filaments.
Identifier: GO:0051639
Synonyms: actin gel biosynthesis; actin gel formation
Parent terms: is a actin filament organization
